Organism: Homo sapiens
Source: Enrichr library Rare Diseases AutoRIF ARCHS4 Predictions
Set type: genes associated with a disease
Resource: https://amp.pharm.mssm.edu/geneshot/

Genes (200):
A2M, ABCA6, ABCC6, ACO1, ACOX2, ACSM2A, ACSM2B, ACSM5, ACSS3, ADH1A, ADH1B, ADH4, ADH6, ADI1, AFF4, AFM, AGT, AGXT, ALB, ALDH2, ALDH3A2, ALDH4A1, AMBP, ANG, ANGPTL3,
ANO6, AOX1, APLP2, APOA5, APOC1, APOC4-APOC2, APOH, ARHGAP31, ARHGAP35, ARHGEF10L, ARHGEF11, ARHGEF12, ASGR2, ATRN, BHMT2, BMP1, BMPR2, C1R, C1S, C2, C3, C3P1, C4A, C4B, C4BPA,
C6, C8A, C8B, C9, CDC42BPB, CES1, CFB, CFH, CFHR5, CLIP1, COBLL1, CPB2, CPD, CPN2, CTIF, CTNNA1, CTNND1, CYFIP1, CYP2C8, CYP2C9, CYP2E1, CYP4A11, DPYS, DST, DUSP3,
EPAS1, EPHX1, EVC, F11, F2, F7, F9, FAM241A, FGA, FGB, FGL1, FMO5, FNDC3B, FRK, FTCD, FZD4, GASK1B, GNS, GSN, GYS2, H6PD, HDLBP, HGD, HPN, HPR,
HPX, HSD17B6, ITIH1, ITIH3, ITIH4, JCAD, KANK2, KIAA1671, KIF13A, KIF1C, KIFC3, KNG1, KYNU, LAMB1, LAMB2, LAMC1, LAMP1, LRP1, LSS, MAOB, MAT1A, MBL2, MEGF8, MRAS, MST1,
MTND4P20, MXRA7, MYO1C, MYORG, NAGLU, NDST1, NFE2L1, NID1, NOMO1, NPC1, NPLOC4, NUCB1, ORM1, ORM2, P4HB, PAH, PARVA, PC, PCSK6, PDE4DIP, PHLDB1, PLD1, PLG, PLXNB2, POR,
PROC, PRODH2, PROS1, PTPRM, PXDC1, RGN, RRBP1, SASH1, SEC16B, SERPINA5, SERPIND1, SERPINF1, SERPINF2, SERPING1, SH3PXD2A, SIK2, SLC12A4, SLC22A1, SLC22A7, SLC23A2, SLC2A2, SLC35F5, SLC38A3, SLC39A14, SLCO1B1,
SNX33, SPSB1, SPTBN1, SPTLC3, STEAP3, SULT2A1, SVEP1, TAOK2, TAT, TBC1D8, TEAD1, TJP2, TMEM63B, TMT1A, TNS1, TNS2, TNS3, TRIO, TSKU, TSPAN9, UGT2B7, VTN, WDFY3, ZFYVE26, ZSWIM8

Set: Fraser syndrome
